Transcription factor: SOX9 (SRY-box transcription factor 9)
Species: Homo sapiens
Database: ChEA3 tissue library, osteoblast
Content: genes co-expressed with the factor in samples of this tissue

Co-expressed genes (300):
IL17RD, CCKAR, CXADRP1, HSPD1P7, RP11-336A10.7, VGLL1, STX1B, LL0XNC01-220B11.1, MTCYBP31, MTND4LP24, RP11-132E11.3, RP5-1068B5.1, STIM2, KRT23, LRRN1, TRIM60P17, COPS8P2, RPL21P112, APOA1, RP11-638L3.2, CYP4F25P, SNRPD2P1, OR1L6, LRRC71, PDGFC,
RPS4XP23, RP11-548K12.10, ECM1P2, RCC2P1, SEMA3A, MCFD2, RP11-90E9.1, LGR4, GDF5, CNGA3, SEMA7A, RPL3P13, SDR42E1P3, MET, ITGB1, ADAMTSL1, SEC14L2, PCNPP5, ENPP1, CD96, KRT19, RP11-415I12.1, ASTL, CLIC4, RP11-478H16.1,
PDE9A, RP11-254G11.1, PCDHGC5, HNRNPA1P58, GDF5-AS1, ASPHD2, RP11-686D22.6, TCF7, IRF6, CTD-2165H16.3, RP11-463H24.1, RPL37P15, GNG3, HMGN1P26, RP11-578F21.2, ENG, PIAS3, RBPJ, SDC4, CPA5, CTD-2285G11.1, NKD2, KRTAP2-1, MAST4, TTC4P1,
PDZK1, NEK6, PGA5, RP11-290L7.3, MTMR11, RP11-100G15.10, MTCYBP19, CPA2, ATP5F1AP8, LOXL1, SLC20A1, MBOAT2, PRELID3BP7, RP11-568K15.2, RP11-280K24.6, TMT1B, AC002310.10, AC005041.11, MFNG, HMGB1P19, DNALI1, SPCS2P3, GCSHP4, TLR5, RP11-434H6.2,
RP1-127B20.4, CYP3A4, CCT6P2, PGM1, RP13-235E23.1, AC254995.1, MEAK7, RP5-874C20.6, CREB3L2, AL590763.16, WDR20, SLC5A4, RBBP4P3, RASSF9, GNB3, LRRC73, ACE2, PRPF3, RP11-29H23.5, ARHGAP29, RP11-399N22.3, RP11-379K17.9, AC069154.4, PIK3CB, TBC1D4,
RP11-974F13.1, GLUD1P6, MATCAP1, UNC119B, CAPN2, KCTD9P2, HNRNPA1P27, AP2B1, MAPK11, SMKR1, ATAT1, DRP2, CH17-8C20.4, RP3-418A9.3, JCHAIN, TRO, RP11-349A22.2, KRT18P47, RP11-392E22.5, PRP4K, MCFD2P1, SSX2IP, PRSS53, TGM2, RP11-652G5.2,
WDR45BP1, CARD10, RP4-803A2.2, PPP4R1L, PLK2, BICD1, RP11-248C1.4, RP4-583P15.14, RPL30P5, RP11-30K9.1, BUB1B-PAK6, ENC1, RP11-612J15.3, URAHP, SPIN4, PRICKLE1, HARS2, RP11-536L3.4, TNFRSF19, SCN3A, ZMAT4, NPEPPS, LAG3, RP11-324H7.1, HMGN1P30,
TMPRSS5, GANAB, ITGA10, RANP4, LRRC77P, TNFRSF25, KRTAP2-2, PPP1R10, CTD-2517O10.5, NDST1, ENSAP1, DRC2, ELOVL4, RP11-781P14.3, RPS4XP1, YTHDF2, NHS, RP11-255A11.4, BAALC, PDSS1P2, ASAP2, EIF4A1P8, RP11-351O2.2, LOXL4, KB-1410C5.4,
RP11-345J4.6, MPP3, SUGP2, IFNA16, RCOR1, TMEM131, HTR1F, RP11-318G8.2, PTP4A1P2, OTOGL, EBF2, SPOCK3, CYCSP20, RP11-72H11.1, DCBLD2, KRT39, AC208162.1, AC225828.1, AC254847.1, AC007326.12, RP1-276J11.2, SOCS5, CDK15, TBC1D3C, SCARA3,
PPIHP1, ADAMTS8, AC105399.2, EXOG, TOMM20P3, POMT1, THOC1, RP11-79E3.1, RP11-305F5.2, LRIT3, C6orf62, IGLV1-47, RP11-690I21.1, SMIM3, MYBL1, TPTE2P3, RP5-1189B24.1, PTGFRN, PLCD4, SEC24C, GPRASP2, MLC1, MRPS36P5, ZBED5, RASA1,
ZFYVE28, GALNT5, RPS15AP17, INTS6L, UHRF2, RP4-798A17.5, CH17-258A22.4, B4GALT6, MSTO2P, SHROOM2, RP11-370B6.1, BEND7, CFAP99, EBF3, GLT8D1, PRPF39, ZNF300, CLBA1, RP4-631H13.6, PLA2G5, VAV2, ATP6V1B1, SPRED3, FCHSD1, MT2P1,
KRT15, RP11-762H8.2, SAPCD1, CEP250, FAM168A, CCL4L2, RP3-329A5.1, HPX, ATP5F1AP1, AP001258.5, C8G, EXTL2, RP4-800G7.1, HAPLN1, GATAD2B, RP11-667M19.9, RP11-175P13.3, GTF2IP1, ZNF285CP, ZDHHC8BP, CTC-458A3.1, GON4L, HS2ST1, LPCAT2, KLF14
